GO term: mitochondrial S-adenosyl-L-methionine transmembrane transport
Species: Danio rerio
Database: Gene Ontology annotations
Description: The process in which S-adenosyl-L-methionine is transported across a mitochondrial membrane, into or out of the mitochondrion.
Identifier: GO:1990543
Parent terms: is a S-adenosyl-L-methionine transmembrane transport
Aspect: biological process
Evidence codes: ISS sequence or structural similarity

Genes annotated directly (1):
- slc25a26 (solute carrier family 25 member 26): involved in, ISS
